# PD135170

Organism: Homo sapiens
Source: Probes & Drugs

Targets (4):
- BLK (BLK proto-oncogene, Src family tyrosine kinase): covalent; biochemical pActivity 5.95
- BMX (BMX non-receptor tyrosine kinase): covalent; biochemical pActivity 7.39
- BTK (Bruton tyrosine kinase): covalent; biochemical pActivity 7.1
- JAK3 (Janus kinase 3): covalent; biochemical pActivity 6.66
